Organism: Mus musculus
Source: miEAA, GO Annotations indirect mature

microRNAs (97):
- mmu-let-7b-5p
- mmu-miR-101a-3p
- mmu-miR-101b-3p
- mmu-miR-106a-5p
- mmu-miR-106b-5p
- mmu-miR-107-3p
- mmu-miR-10a-5p
- mmu-miR-10b-5p
- mmu-miR-1264-3p
- mmu-miR-129-5p
- mmu-miR-1306-5p
- mmu-miR-136-5p
- mmu-miR-138-5p
- mmu-miR-143-3p
- mmu-miR-144-3p
- mmu-miR-146b-5p
- mmu-miR-149-5p
- mmu-miR-15a-5p
- mmu-miR-17-3p
- mmu-miR-17-5p
- mmu-miR-181a-5p
- mmu-miR-1894-5p
- mmu-miR-1933-3p
- mmu-miR-195a-5p
- mmu-miR-199a-5p
- mmu-miR-200a-3p
- mmu-miR-204-5p
- mmu-miR-20a-5p
- mmu-miR-20b-5p
- mmu-miR-210-3p
- mmu-miR-210-5p
- mmu-miR-216a-5p
- mmu-miR-216b-5p
- mmu-miR-217-5p
- mmu-miR-22-3p
- mmu-miR-221-3p
- mmu-miR-223-3p
- mmu-miR-24-3p
- mmu-miR-29b-3p
- mmu-miR-3064-5p
- mmu-miR-3068-5p
- mmu-miR-3077-3p
- mmu-miR-3082-5p
- mmu-miR-3085-3p
- mmu-miR-3088-3p
- mmu-miR-3089-5p
- mmu-miR-30e-5p
- mmu-miR-31-5p
- mmu-miR-3106-5p
- mmu-miR-324-3p
- mmu-miR-326-3p
- mmu-miR-329-3p
- mmu-miR-330-5p
- mmu-miR-339-5p
- mmu-miR-340-5p
- mmu-miR-344d-3p
- mmu-miR-344e-3p
- mmu-miR-3475-3p
- mmu-miR-34a-5p
- mmu-miR-34b-5p
- mmu-miR-350-3p
- mmu-miR-362-3p
- mmu-miR-381-3p
- mmu-miR-410-3p
- mmu-miR-412-5p
- mmu-miR-421-5p
- mmu-miR-431-5p
- mmu-miR-433-3p
- mmu-miR-451a
- mmu-miR-466d-5p
- mmu-miR-466f
- mmu-miR-466f-3p
- mmu-miR-466f-5p
- mmu-miR-466h-5p
- mmu-miR-466i-3p
- mmu-miR-466i-5p
- mmu-miR-466j
- mmu-miR-466k
- mmu-miR-466l-5p
- mmu-miR-466m-5p
- mmu-miR-466n-5p
- mmu-miR-5101
- mmu-miR-5114
- mmu-miR-5133
- mmu-miR-532-3p
- mmu-miR-539-3p
- mmu-miR-546
- mmu-miR-664-3p
- mmu-miR-669e-5p
- mmu-miR-669f-3p
- mmu-miR-669m-5p
- mmu-miR-694
- mmu-miR-706
- mmu-miR-758-3p
- mmu-miR-7b-5p
- mmu-miR-9-5p
- mmu-miR-93-5p

microRNA set: positive regulation of macroautophagy (GO:0016239)
